Disease: Leukocyte Adhesion Deficiency Type 3
Species: Homo sapiens
Database: DisGeNET, all sources
UMLS: C4743661
Class: Disease or Syndrome

Score below 0.1, mostly text-mined (11):
FERMT3, RASGRP2, ITGB2, RAP1A, RASGRF1, CCL21, SOS1, ARHGEF1, RASGRP1, RABGEF1, TERF2IP
